Glutamate receptor ionotropic kainate 5 (GRIK5)
Therapeutic Target Database, literature-reported target

Gene: GRIK5
Synonyms: KA2; Glutamate receptor ionotropic, kainate 5; Glutamate receptor KA-2; GluK5; GRIK2; Excitatory amino acid receptor 2; EAA2
Class: Glutamate-gated ion channel
Function: L-glutamate acts as an excitatory neurotransmitter at many synapses in the central nervous system. The postsynaptic actions of Glu are mediated by a variety of receptors that are named according to their selective agonists. This receptor binds kainate > quisqualate > domoate > L-glutamate >> AMPA >> NMDA = 1S,3R-ACPD. Receptor for glutamate.

Drugs by highest clinical status
Investigative: domoic acid (agonist); dysiherbaine (agonist); SYM2081 (agonist); [3H]kainate (agonist)
